# TBX4 (T-box transcription factor 4)

Organism: Homo sapiens
Source: ChEA3, Enrichr query co-occurrence library
Content: the 300 genes that most often appear with the factor in gene lists submitted for enrichment analysis

Co-occurring genes (297):
TBX2, PITX1, TINAGL1, TBX3, PITX2, OSER1, FOXF1, MSX2, TBX15, DLEC1, SLC6A2, TCF21, TBX5, EBF2, GLI2, IRX3, MSX1, FOXF2, ALX4, MECOM, PTP4A3, HIC1, HOXC4, PDGFRA, SOX9,
GATA4, GATA6, KIF26B, CXCL10, NR2F2, AURKB, HHAT, GATA3, ESR1, PAX9, NFIX, FOXC1, MEIS1, NCOA3, GBX2, SIM2, MRTFA, FOS, GATA2, HOXC6, LHX2, TNXB, MAFB, BMP4, LMX1B,
PLPPR3, EN2, MEIS2, FOXA2, BCL11B, HOXB6, FGFR2, SLIT1, ONECUT2, EBF1, FOXL1, WNT5A, WT1, EPAS1, ALDH1A2, TBX18, C1QTNF1, SOX17, DES, KLF4, PKNOX2, SIX1, EGR1, TWIST1, TFAP2A,
NTN1, LPAR1, SIX2, HOXB3, LHX1, ZFHX3, OTX1, BHLHE40, CACNA1A, AXIN2, HAND1, NR2F1, NPRL3, VSIG2, NRN1, CHD6, EBF3, ATF3, NR5A1, LEF1, EGR3, RUNX1, HOXA5, DLX3, HOXC10,
EVX1, ETS1, FOXA1, TBX20, SMIM29, CASZ1, IRX5, OSR2, SLIT2, DLK1, LGALSL, WNT11, NR2E1, COL2A1, PRDM16, HOXC8, CA4, SERPINB8, HOXA10, LRIG1, TGFBR3, PXDN, HOOK2, ZIC1, COL1A1,
NFIA, GSC, OTX2, EGFLAM, PAX7, IGF2, CRISPLD2, NR5A2, HOXD10, ASIC2, EFNB2, DLX2, CYP26B1, MLF2, SIM1, GFRA1, HOXD13, PAX5, ONECUT1, NGFR, LHX6, BCL11A, CELSR1, FLI1, RBFOX1,
PRRX1, PCDH17, CYP1B1, HOXD9, TRPM2, BMP7, HEY1, ISL2, PRDM6, CDKN1A, TNS1, CREB3L1, SORCS2, PRDM1, HOXB13, EN1, CCN1, CXCL12, HOXB9, LHX9, DLX1, ANK1, FOXD1, PAX3, FLT1,
CXXC1, PAX2, THBS1, PLPP3, NPTX1, SOX11, MEF2C, HLX, RUNX1T1, CAV1, FOSB, HAND2, COL18A1, POLR2D, GFI1, TWIST2, BDNF, PTGIS, SOX2, TAL1, IGF2BP1, SOX7, GADD45B, WNT2B, NAV2,
COL13A1, TBX1, EFNA2, KRT7, LOXL2, LHX8, BMPER, HOXB7, TGFBI, HOXC5, GDF15, NPPC, ZBTB16, SMAD6, HMGA2, PXMP2, DDR2, HOXA13, SFRP1, CADM1, TMEM100, GLIS3, TFAP2C, SHOX2, NFIB,
GATA5, PENK, DPYSL2, WIF1, SMOC2, PROX1, SPON1, RGMA, CDH15, SOX4, ITGA8, TIMP3, HOXC13, HOXD11, PAX6, SFRP2, FZD9, TNS3, NPAS3, PGF, DMRTA2, TSHZ3, SHANK2, CDH13, EFEMP1,
NPNT, FOXP2, NKD1, SALL1, LGALS12, DLX4, FEZF2, GDNF, EPHB3, POU3F1, ONECUT3, SMAD7, HOXD12, CUX2, ISL1, AFF3, HEY2, KCNMA1, NFATC1, TMEM132C, LIMCH1, BARX1, SNAI2, LMX1A, IGFBP5,
FBLN2, DUSP4, NDNF, FOXD3, MN1, ACTA1, ZIC2, EMX2, COL4A2, FOXG1, EDNRB, ESRRG, EOMES, HOXB5, EFNA5, ZBTB7C, NR4A2, EGR2, PTPRN2, CCN2, WNT10A, FLNC
